Organism: Mus musculus
Source: MSigDB 2026.2.Mm, Mammalian Phenotype Ontology

Members (6):
Alx1 Ece1 Foxc2 Scube1 Six1 Twist1

Gene set: MP_SMALL_TEMPORAL_BONE_SQUAMOUS_PART
reduced size of the anterosuperior portion of the temporal bone that is thin, scale-like, and translucent and forms part of the lateral wall of the cranial vault
Exact source: MP:0030121
